regulation of adherens junction organization
Rattus norvegicus, Gene Ontology annotations

Any process that modulates the frequency, rate or extent of adherens junction organization.

Identifier: GO:1903391
Synonyms: regulation of adherens junction assembly and maintenance; regulation of adherens junction organisation
Parent terms: is a regulation of cellular component organization
Regulates: regulates adherens junction organization
Child terms with annotated genes: negative regulation of adherens junction organization (2); positive regulation of adherens junction organization (2)
Aspect: biological process
Evidence codes: IEA electronic annotation; ISO sequence orthology

Genes annotated directly (1):
- Rdx (radixin): involved in, IEA; ISO

Further genes annotated to more specific terms (4):
Add1, Bmp6, Ptpn23, Vegfa
